GO term: extrinsic component of endoplasmic reticulum membrane
Species: Mus musculus
Database: Gene Ontology annotations
Description: The component of the endoplasmic reticulum membrane consisting of gene products and protein complexes that are loosely bound to one of its surfaces, but not integrated into the hydrophobic region.
Identifier: GO:0042406
Synonyms: extrinsic to ER membrane
Parent terms: is a extrinsic component of organelle membrane; part of endoplasmic reticulum membrane
Aspect: cellular component
Evidence codes: IEA electronic annotation; ISO sequence orthology; ISS sequence or structural similarity

Genes annotated directly (1):
- Emc2 (ER membrane protein complex subunit 2): located in, ISS; IEA; ISO
